Organism: Homo sapiens
Source: Human Protein Atlas (part 2 of 3)

Genes, continued:
- GFAP: (group enriched, 6.1 nTPM)
- GFI1B: (lineage enriched, 396.6 nTPM)
- GFOD1: (group enriched, 15.5 nTPM)
- GGT5: (lineage enriched, 4.5 nTPM)
- GHRL: (group enriched, 25.9 nTPM)
- GJC1: (lineage enriched, 1.9 nTPM)
- GJD4: (lineage enriched, 1.5 nTPM)
- GK: (lineage enriched, 160.1 nTPM)
- GLI1 (GLI family zinc finger 1): (lineage enriched, 1.9 nTPM)
- GLT1D1: (lineage enriched, 36.5 nTPM)
- GLUL: (lineage enriched, 657.9 nTPM)
- GMPR: (group enriched, 14.9 nTPM)
- GNA14: (lineage enriched, 27.4 nTPM)
- GNA15: (group enriched, 19.3 nTPM)
- GNAQ: (lineage enriched, 26.9 nTPM)
- GNAT2 (G protein subunit alpha transducin 2): (lineage enriched, 3.7 nTPM)
- GNG10 (G protein subunit gamma 10): (lineage enriched, 515.3 nTPM)
- GNG11: (lineage enriched, 20.5 nTPM)
- GOLGA6L4: (group enriched, 1.1 nTPM)
- GP1BA: (lineage enriched, 7.0 nTPM)
- GP1BB: (lineage enriched, 74.7 nTPM)
- GP9: (lineage enriched, 29.4 nTPM)
- GPD2: (group enriched, 1.7 nTPM)
- GPR137B: (group enriched, 17.6 nTPM)
- GPR143: (lineage enriched, 3.1 nTPM)
- GPR146: (group enriched, 95.4 nTPM)
- GPR162: (group enriched, 17.5 nTPM)
- GPR173 (G protein-coupled receptor 173): (lineage enriched, 3.9 nTPM)
- GPR19: (group enriched, 2.9 nTPM)
- GPR27 (G protein-coupled receptor 27): (lineage enriched, 7.3 nTPM)
- GPR34: (lineage enriched, 326.2 nTPM)
- GPR35: (group enriched, 32.6 nTPM)
- GPR82: (group enriched, 40.1 nTPM)
- GPR84: (group enriched, 9.1 nTPM)
- GPRC5A: (lineage enriched, 3.6 nTPM)
- GPSM2: (group enriched, 2.8 nTPM)
- GPX1: (group enriched, 913.9 nTPM)
- GPX3: (lineage enriched, 20.8 nTPM)
- GRAMD1C: (group enriched, 2.1 nTPM)
- GRB10: (lineage enriched, 10.1 nTPM)
- GRHL1: (lineage enriched, 2.2 nTPM)
- GRN: (group enriched, 854.4 nTPM)
- GSDMA: (group enriched, 1.0 nTPM)
- GSTM4: (lineage enriched, 343.9 nTPM)
- GTPBP2: (lineage enriched, 5.4 nTPM)
- H1-0: (group enriched, 18.3 nTPM)
- H1-2: (lineage enriched, 460.0 nTPM)
- H1-6: (lineage enriched, 1.3 nTPM)
- H2AC18: (lineage enriched, 237.7 nTPM)
- H2AC19: (lineage enriched, 1926.5 nTPM)
- H2AC6: (lineage enriched, 1566.8 nTPM)
- H2BC11: (lineage enriched, 16.3 nTPM)
- H2BC18: (lineage enriched, 45.4 nTPM)
- H2BC21: (lineage enriched, 58.7 nTPM)
- H2BC4: (lineage enriched, 1084.4 nTPM)
- H3-3A: (lineage enriched, 4496.2 nTPM)
- H3-3B (H3.3 histone B): (lineage enriched, 21235.8 nTPM)
- H3-5: (lineage enriched, 73.3 nTPM)
- H3-7: (lineage enriched, 9.8 nTPM)
- H3C10: (lineage enriched, 115.9 nTPM)
- H4C1: (lineage enriched, 10.5 nTPM)
- H4C11 (H4 clustered histone 11): (lineage enriched, 81.5 nTPM)
- H4C12: (lineage enriched, 161.4 nTPM)
- H4C2: (lineage enriched, 47.3 nTPM)
- H4C8: (lineage enriched, 12.2 nTPM)
- HAAO: (group enriched, 19.2 nTPM)
- HACL1: (lineage enriched, 115.8 nTPM)
- HAL: (lineage enriched, 73.6 nTPM)
- HAS1: (lineage enriched, 2.5 nTPM)
- HBA1: (group enriched, 143.5 nTPM)
- HBA2: (group enriched, 961.9 nTPM)
- HBB: (group enriched, 662.1 nTPM)
- HBD: (group enriched, 2.3 nTPM)
- HBQ1: (group enriched, 1.3 nTPM)
- HCAR1: (lineage enriched, 1.7 nTPM)
- HCAR2: (lineage enriched, 177.3 nTPM)
- HCAR3: (group enriched, 177.8 nTPM)
- HCK (HCK proto-oncogene, Src family tyrosine kinase): (group enriched, 803.1 nTPM)
- HDAC4: (lineage enriched, 47.0 nTPM)
- HDAC7: (lineage enriched, 6.5 nTPM)
- HDC: (lineage enriched, 686.7 nTPM)
- HEATR5A: (lineage enriched, 121.1 nTPM)
- HECW2: (group enriched, 4.8 nTPM)
- HEMGN: (group enriched, 2.2 nTPM)
- HES1: (lineage enriched, 15.6 nTPM)
- HES2: (lineage enriched, 2.7 nTPM)
- HES4: (lineage enriched, 12.5 nTPM)
- HES6: (lineage enriched, 5.1 nTPM)
- HEY1: (lineage enriched, 6.9 nTPM)
- HGD: (lineage enriched, 1.1 nTPM)
- HGF: (lineage enriched, 94.6 nTPM)
- HIC1: (lineage enhanced, 1.9 nTPM)
- HIF1A: (lineage enriched, 155.1 nTPM)
- HIP1R: (group enriched, 2.9 nTPM)
- HIPK2: (lineage enriched, 27.5 nTPM)
- HK3: (group enriched, 571.4 nTPM)
- HLX: (lineage enriched, 66.9 nTPM)
- HOXA10: (group enriched, 8.4 nTPM)
- HOXA6: (lineage enhanced, 3.1 nTPM)
- HOXA9: (group enriched, 6.7 nTPM)
- HP: (group enriched, 80.5 nTPM)
- HPD: (group enriched, 7.9 nTPM)
- HPGD: (group enriched, 123.8 nTPM)
- HPGDS: (lineage enriched, 18.2 nTPM)
- HPSE (heparanase): (group enriched, 18.6 nTPM)
- HRH2 (histamine receptor H2): (group enriched, 141.7 nTPM)
- HRH4: (lineage enriched, 212.9 nTPM)
- HRK (harakiri, BCL2 interacting protein): (group enriched, 1.3 nTPM)
- HSBP1L1: (group enriched, 30.6 nTPM)
- HSD17B11: (group enriched, 772.2 nTPM)
- HSD17B4: (group enriched, 68.5 nTPM)
- HSD3B7 (hydroxy-delta-5-steroid dehydrogenase, 3 beta- and steroid delta-isomerase 7): (lineage enriched, 61.4 nTPM)
- HSDL2: (lineage enriched, 54.5 nTPM)
- HSPA1A: (group enriched, 6.9 nTPM)
- HSPA4L: (lineage enriched, 1.1 nTPM)
- HSPA6: (lineage enriched, 319.0 nTPM)
- HTR2B: (group enriched, 1.9 nTPM)
- HYAL1: (lineage enriched, 3.3 nTPM)
- HYAL3: (lineage enriched, 54.7 nTPM)
- HYCC2: (lineage enriched, 25.9 nTPM)
- ICAM3: (lineage enriched, 1772.8 nTPM)
- ID1: (lineage enriched, 1.1 nTPM)
- IDO1: (lineage enriched, 465.9 nTPM)
- IFFO2: (lineage enriched, 12.6 nTPM)
- IFI30 (IFI30 lysosomal thiol reductase): (group enriched, 3901.6 nTPM)
- IFIT1: (group enriched, 67.0 nTPM)
- IFIT2: (lineage enriched, 421.4 nTPM)
- IFIT3: (group enriched, 489.5 nTPM)
- IFITM1: (group enriched, 2758.0 nTPM)
- IFITM2: (lineage enriched, 23257.9 nTPM)
- IFITM3: (group enriched, 2953.0 nTPM)
- IFRD1: (lineage enriched, 112.7 nTPM)
- IGF1R: (group enriched, 4.3 nTPM)
- IGHJ3: (group enriched, 9.0 nTPM)
- IGSF23: (lineage enriched, 2.4 nTPM)
- IGSF6: (lineage enhanced, 1230.0 nTPM)
- IKBIP: (lineage enriched, 28.1 nTPM)
- IKZF2 (IKAROS family zinc finger 2): (group enriched, 4.8 nTPM)
- IL13RA1 (interleukin 13 receptor subunit alpha 1): (group enriched, 29.0 nTPM)
- IL17B: (lineage enriched, 1.2 nTPM)
- IL18RAP: (group enriched, 69.6 nTPM)
- IL1B: (lineage enriched, 94.5 nTPM)
- IL1R2: (lineage enriched, 378.7 nTPM)
- IL1RAP: (lineage enriched, 95.8 nTPM)
- IL1RN: (group enriched, 257.2 nTPM)
- IL2RA: (group enriched, 192.6 nTPM)
- IL33R (interleukin 33 receptor): (lineage enriched, 38.4 nTPM)
- IL34: (lineage enriched, 18.6 nTPM)
- IL3RA: (lineage enriched, 2669.0 nTPM)
- IL4: (lineage enriched, 476.8 nTPM)
- IL4R: (group enriched, 31.1 nTPM)
- IL5RA: (lineage enriched, 356.1 nTPM)
- IL9R: (group enriched, 3.5 nTPM)
- IMPA2: (group enriched, 31.5 nTPM)
- IMPACT: (lineage enriched, 66.2 nTPM)
- IMPDH1: (group enriched, 198.3 nTPM)
- INAFM2: (group enriched, 2.7 nTPM)
- INCENP: (group enriched, 1.2 nTPM)
- INKA1: (group enriched, 59.8 nTPM)
- INKA2: (lineage enriched, 25.5 nTPM)
- INPP1: (lineage enriched, 96.3 nTPM)
- INPP5A: (lineage enriched, 6.7 nTPM)
- INSR: (group enriched, 5.9 nTPM)
- IPMK: (group enriched, 3.0 nTPM)
- IQCE: (group enriched, 3.8 nTPM)
- IQSEC1 (IQ motif and Sec7 domain ArfGEF 1): (lineage enriched, 28.6 nTPM)
- IRAG1: (lineage enriched, 24.0 nTPM)
- IRAK3: (group enriched, 12.9 nTPM)
- IRGM: (lineage enriched, 2.3 nTPM)
- IRS2: (lineage enriched, 3.3 nTPM)
- ITGA2B (integrin subunit alpha 2b): (lineage enriched, 65.1 nTPM)
- ITGA6: (group enriched, 22.5 nTPM)
- ITGB3: (lineage enriched, 5.6 nTPM)
- ITGB8: (lineage enriched, 16.4 nTPM)
- ITM2A: (group enriched, 173.0 nTPM)
- ITM2B: (lineage enriched, 4399.8 nTPM)
- ITPK1: (group enriched, 43.1 nTPM)
- ITPRID2 (ITPR interacting domain containing 2): (group enriched, 6.1 nTPM)
- JAK2: (lineage enriched, 133.0 nTPM)
- JAML: (group enriched, 3539.1 nTPM)
- JAZF1: (group enriched, 25.8 nTPM)
- JDP2: (group enriched, 7.7 nTPM)
- JUNB: (group enriched, 681.7 nTPM)
- KATNBL1: (lineage enriched, 127.9 nTPM)
- KATNIP: (group enriched, 14.3 nTPM)
- KAZN: (lineage enriched, 3.5 nTPM)
- KCNC1: (lineage enriched, 3.3 nTPM)
- KCNE1: (lineage enhanced, 2.8 nTPM)
- KCNE3: (group enriched, 53.4 nTPM)
- KCNJ15: (lineage enriched, 398.0 nTPM)
- KCNJ16: (lineage enriched, 1.6 nTPM)
- KCNJ2: (lineage enriched, 30.7 nTPM)
- KCNJ6: (lineage enriched, 2.0 nTPM)
- KCNJ8: (lineage enriched, 1.5 nTPM)
- KCNK16: (lineage enriched, 2.1 nTPM)
- KCNK6: (group enriched, 26.2 nTPM)
- KCNK7 (potassium two pore domain channel subfamily K member 7): (group enriched, 2.1 nTPM)
- KCNN3: (group enriched, 4.7 nTPM)
- KCTD11: (group enriched, 9.5 nTPM)
- KCTD12 (potassium channel tetramerization domain containing 12): (group enriched, 1.0 nTPM)
- KCTD15: (group enriched, 6.1 nTPM)
- KCTD19: (group enriched, 2.7 nTPM)
- KCTD5: (group enriched, 16.7 nTPM)
- KDM1B: (group enriched, 7.2 nTPM)
- KDM4B: (group enriched, 4.6 nTPM)
- KDM6B: (lineage enriched, 8.9 nTPM)
- KHDRBS3 (KH RNA binding domain containing, signal transduction associated 3): (lineage enriched, 1.2 nTPM)
- KIAA0319: (lineage enhanced, 1.6 nTPM)
- KIAA0513: (group enriched, 25.1 nTPM)
- KIAA0825: (lineage enriched, 11.8 nTPM)
- KIAA0930: (group enriched, 8.6 nTPM)
- KIAA1614: (lineage enriched, 1.0 nTPM)
- KIF13A: (lineage enriched, 5.9 nTPM)
- KIF1B: (lineage enriched, 8.0 nTPM)
- KIF21B: (lineage enriched, 6.0 nTPM)
- KIF23: (group enriched, 4.6 nTPM)
- KIF24: (lineage enriched, 3.0 nTPM)
- KIF27: (lineage enriched, 16.2 nTPM)
- KIF3A: (lineage enriched, 68.3 nTPM)
- KIT: (group enriched, 16.1 nTPM)
- KLF5: (lineage enriched, 24.0 nTPM)
- KLHDC8B: (group enriched, 28.8 nTPM)
- KLHL13: (group enriched, 7.3 nTPM)
- KLHL2: (lineage enriched, 7.2 nTPM)
- KLHL21: (lineage enriched, 62.8 nTPM)
- KREMEN1: (lineage enriched, 4.5 nTPM)
- KRT18: (lineage enriched, 76.8 nTPM)
- KRT26: (lineage enriched, 3.4 nTPM)
- KRT81: (lineage enriched, 171.6 nTPM)
- KRT86: (lineage enriched, 87.8 nTPM)
- KY (kyphoscoliosis peptidase): (lineage enriched, 5.7 nTPM)
- LACC1: (group enriched, 3.1 nTPM)
- LAMP2: (lineage enriched, 564.0 nTPM)
- LAMP3: (group enriched, 5.6 nTPM)
- LANCL3: (lineage enriched, 3.8 nTPM)
- LAPTM4B: (group enriched, 3.3 nTPM)
- LAT (linker for activation of T cells): (group enriched, 308.6 nTPM)
- LCN2: (group enriched, 11.9 nTPM)
- LDHD: (group enriched, 11.0 nTPM)
- LDLR (low density lipoprotein receptor): (lineage enriched, 46.2 nTPM)
- LEFTY1: (lineage enriched, 16.9 nTPM)
- LEPR: (lineage enriched, 5.0 nTPM)
- LETM2: (lineage enriched, 21.7 nTPM)
- LGALS12: (lineage enriched, 556.2 nTPM)
- LGALS9C: (group enriched, 1.9 nTPM)
- LHFPL2: (group enriched, 8.0 nTPM)
- LILRA2 (leukocyte immunoglobulin like receptor A2): (group enriched, 31.8 nTPM)
- LILRA5: (group enriched, 137.5 nTPM)
- LILRA6: (group enriched, 8.4 nTPM)
- LILRB2: (group enriched, 63.2 nTPM)
- LILRB3: (group enriched, 43.2 nTPM)
- LIMK2 (LIM domain kinase 2): (lineage enriched, 97.2 nTPM)
- LIMS3: (lineage enriched, 1.4 nTPM)
- LIMS4: (lineage enriched, 4.0 nTPM)
- LIN7A: (lineage enriched, 30.1 nTPM)
- LINC02218: (lineage enriched, 8.6 nTPM)
- LINGO3: (lineage enriched, 4.0 nTPM)
- LIPC: (group enriched, 1.7 nTPM)
- LIPN: (group enriched, 10.3 nTPM)
- LITAF: (lineage enriched, 2587.2 nTPM)
- LMBRD2: (lineage enriched, 10.6 nTPM)
- LMNA: (group enriched, 30.6 nTPM)
- LMO2: (group enriched, 1.5 nTPM)
- LMTK1 (lemur tail kinase 1): (lineage enriched, 2.0 nTPM)
- LOC128071547: (lineage enriched, 23.4 nTPM)
- LOC128125814: (lineage enriched, 21.5 nTPM)
- LOC128462377: (lineage enriched, 1.3 nTPM)
- LPAR1: (group enriched, 18.4 nTPM)
- LPAR4: (lineage enriched, 7.8 nTPM)
- LPCAT2: (lineage enriched, 199.7 nTPM)
- LPIN2 (lipin 2): (group enriched, 32.0 nTPM)
- LRCH3: (lineage enriched, 39.0 nTPM)
- LRG1: (lineage enriched, 285.0 nTPM)
- LRMDA: (group enriched, 22.2 nTPM)
- LRP10: (lineage enriched, 59.2 nTPM)
- LRP12 (LDL receptor related protein 12): (lineage enriched, 47.2 nTPM)
- LRRC17: (lineage enriched, 9.9 nTPM)
- LRRC25: (group enriched, 574.9 nTPM)
- LRRC37B: (group enriched, 2.0 nTPM)
- LRRC4: (lineage enriched, 13.1 nTPM)
- LRRC74BNL: (lineage enriched, 6.7 nTPM)
- LRRK2: (lineage enriched, 58.3 nTPM)
- LSM14B: (lineage enriched, 2.3 nTPM)
- LTB4R: (group enriched, 100.8 nTPM)
- LTBP1: (lineage enriched, 3.2 nTPM)
- LTBR: (group enriched, 45.2 nTPM)
- LTC4S: (lineage enriched, 63.3 nTPM)
- LTF: (group enriched, 5.4 nTPM)
- LUM: (lineage enriched, 12.1 nTPM)
- LY6G6F: (lineage enriched, 2.6 nTPM)
- LY6K (lymphocyte antigen 6 family member K): (lineage enriched, 1.7 nTPM)
- LY96 (lymphocyte antigen 96): (lineage enriched, 632.0 nTPM)
- LYL1: (group enriched, 6.4 nTPM)
- LYPD1: (lineage enriched, 3.6 nTPM)
- LYPD3 (LY6/PLAUR domain containing 3): (group enriched, 2.1 nTPM)
- LYPD6B: (lineage enriched, 13.8 nTPM)
- LYRM1: (lineage enriched, 155.4 nTPM)
- LYST: (group enriched, 156.2 nTPM)
- MACIR: (lineage enriched, 37.8 nTPM)
- MACROD2: (group enriched, 3.6 nTPM)
- MADCAM1: (lineage enriched, 7.0 nTPM)
- MAF (MAF bZIP transcription factor): (lineage enriched, 38.1 nTPM)
- MAFF: (group enriched, 23.9 nTPM)
- MAFG: (lineage enriched, 12.3 nTPM)
- MAK: (lineage enriched, 6.3 nTPM)
- MALL: (lineage enriched, 8.2 nTPM)
- MANBA: (group enriched, 16.6 nTPM)
- MANSC1: (lineage enriched, 98.6 nTPM)
- MAP1LC3A: (lineage enriched, 85.9 nTPM)
- MAP2K6 (mitogen-activated protein kinase kinase 6): (group enriched, 46.0 nTPM)
- MAP3K7CL (MAP3K7 C-terminal like): (group enriched, 52.9 nTPM)
- MAP4K5: (lineage enriched, 18.9 nTPM)
- MAP7: (group enriched, 12.2 nTPM)
- MAP7D2: (lineage enriched, 3.0 nTPM)
- MAPK14: (lineage enriched, 78.0 nTPM)
- MAPK3: (lineage enriched, 49.2 nTPM)
- MAPK9: (lineage enriched, 16.3 nTPM)
- MAPKAPK3 (MAPK activated protein kinase 3): (group enriched, 126.6 nTPM)
- MARCKSL1: (lineage enriched, 253.1 nTPM)
- MARK3 (microtubule affinity regulating kinase 3): (lineage enriched, 102.0 nTPM)
- MBD6: (lineage enriched, 13.7 nTPM)
- MBOAT2: (lineage enriched, 4.7 nTPM)
- MBOAT7: (lineage enriched, 265.9 nTPM)
- MBTD1: (lineage enriched, 2.6 nTPM)
- MCEMP1: (group enriched, 57.5 nTPM)
- MCOLN1: (group enriched, 118.2 nTPM)
- MCTP1: (group enriched, 40.7 nTPM)
- MECP2: (lineage enriched, 48.3 nTPM)
- MED25: (lineage enriched, 13.8 nTPM)
- MEFV: (group enriched, 7.6 nTPM)
- MEGF9: (group enriched, 25.2 nTPM)
- MEST: (group enriched, 19.4 nTPM)
- MFAP3L: (lineage enriched, 5.7 nTPM)
- MFAP4: (group enriched, 1.0 nTPM)
- MFGE8: (group enriched, 5.7 nTPM)
- MFSD1: (group enriched, 246.6 nTPM)
- MFSD2B: (lineage enriched, 2.9 nTPM)
- MGAM: (lineage enriched, 13.5 nTPM)
- MGAT4B: (lineage enriched, 5.5 nTPM)
- MGLL: (group enriched, 37.0 nTPM)
- MIA (MIA SH3 domain containing): (lineage enriched, 2.7 nTPM)
- MICAL3: (lineage enriched, 11.2 nTPM)
- MID1IP1: (lineage enriched, 15.7 nTPM)
- MIDN: (lineage enriched, 11.7 nTPM)
- MINDY1: (lineage enriched, 99.8 nTPM)
- MIPOL1: (lineage enriched, 1.5 nTPM)
- MITF: (group enriched, 5.9 nTPM)
- MKLN1 (muskelin 1): (lineage enriched, 9.5 nTPM)
- MME: (lineage enriched, 139.9 nTPM)
- MMP25: (lineage enriched, 20.3 nTPM)
- MMP9 (matrix metallopeptidase 9): (lineage enriched, 272.9 nTPM)
- MNDA: (lineage enriched, 6034.1 nTPM)
- MOSPD2: (group enriched, 53.6 nTPM)
- MPL: (lineage enriched, 1.4 nTPM)
- MPP1: (group enriched, 216.2 nTPM)
- MPPE1: (lineage enriched, 297.3 nTPM)
- MPZL1: (lineage enriched, 184.9 nTPM)
- MPZL2: (group enriched, 13.2 nTPM)
- MPZL3: (group enriched, 99.4 nTPM)
- MRTFA: (group enriched, 189.9 nTPM)
- MS4A2: (lineage enriched, 275.8 nTPM)
- MS4A3 (membrane spanning 4-domains A3): (lineage enriched, 2692.2 nTPM)
- MS4A4E: (lineage enriched, 17.9 nTPM)
- MS4A6A: (group enriched, 524.7 nTPM)
- MSL1: (lineage enriched, 8.7 nTPM)
- MSRB1: (lineage enriched, 3078.4 nTPM)
- MSRB3: (lineage enhanced, 41.8 nTPM)
- MT-ATP6: (lineage enriched, 15232.5 nTPM)
- MT-ATP8: (lineage enriched, 10767.2 nTPM)
- MT-ND1: (lineage enriched, 9528.1 nTPM)
- MT-ND2: (lineage enriched, 16897.8 nTPM)
- MTARC1: (group enriched, 46.9 nTPM)
- MTARC2 (mitochondrial amidoxime reducing component 2): (lineage enriched, 14.2 nTPM)
- MTHFS: (group enriched, 129.0 nTPM)
- MTURN: (group enriched, 8.3 nTPM)
- MX2: (lineage enriched, 152.0 nTPM)
- MXD1: (lineage enriched, 498.7 nTPM)
- MYB: (group enriched, 5.3 nTPM)
- MYCT1: (lineage enriched, 30.7 nTPM)
- MYL10: (lineage enriched, 1.9 nTPM)
- MYO15A: (lineage enriched, 1.4 nTPM)
- N4BP1: (lineage enriched, 8.5 nTPM)
- NAA80: (lineage enriched, 56.5 nTPM)
- NADK: (group enriched, 507.6 nTPM)
- NAGK: (group enriched, 289.2 nTPM)
- NAIP: (group enriched, 4.5 nTPM)
- NALCN: (lineage enriched, 2.5 nTPM)
- NAMPT: (lineage enriched, 281.8 nTPM)
- NANOG: (group enriched, 1.4 nTPM)
- NATD1: (group enriched, 5.2 nTPM)
- NAV1: (group enriched, 3.4 nTPM)
- NAV3: (lineage enriched, 1.0 nTPM)
- NBEAL2: (lineage enriched, 4.4 nTPM)
- NBPF26: (group enriched, 7.3 nTPM)
- NCAPH: (group enriched, 3.7 nTPM)
- NCBP2L: (lineage enriched, 8.2 nTPM)
- NCCRP1: (lineage enriched, 1.1 nTPM)
- NCF1: (group enriched, 2260.8 nTPM)
- NCF4: (lineage enriched, 1240.1 nTPM)
- NCOA4 (nuclear receptor coactivator 4): (group enriched, 842.8 nTPM)
- NDC80: (group enriched, 8.4 nTPM)
- NDE1: (group enriched, 22.2 nTPM)
- NDEL1: (lineage enriched, 176.0 nTPM)
- NDFIP2: (lineage enriched, 28.4 nTPM)
- NDST1: (group enriched, 5.4 nTPM)
- NECAB2: (lineage enriched, 55.8 nTPM)
- NECTIN2: (lineage enhanced, 10.4 nTPM)
- NEU1: (lineage enriched, 3.0 nTPM)
- NFAM1: (group enriched, 90.6 nTPM)
- NFE2: (lineage enriched, 1493.0 nTPM)
- NFIL3: (lineage enriched, 58.0 nTPM)
- NFKBIZ: (group enriched, 24.8 nTPM)
- NHSL2: (group enriched, 15.7 nTPM)
- NIBAN1: (lineage enriched, 72.3 nTPM)
- NINJ1: (lineage enriched, 1675.7 nTPM)
- NKAIN2: (lineage enriched, 1.9 nTPM)
- NKX3-1: (lineage enriched, 54.2 nTPM)
- NLK: (lineage enriched, 30.0 nTPM)
- NLRC4: (group enriched, 24.7 nTPM)
- NLRP12: (group enriched, 57.0 nTPM)
- NLRP3: (group enriched, 129.9 nTPM)
- NLRP6: (group enriched, 15.5 nTPM)
- NLRX1 (NLR family member X1): (lineage enriched, 15.9 nTPM)
- NMT2: (group enriched, 14.5 nTPM)
- NOD2: (group enriched, 10.0 nTPM)
- NOTCH2NLR: (group enriched, 8.0 nTPM)
- NPC2: (group enriched, 678.2 nTPM)
- NPEPL1: (group enriched, 23.9 nTPM)
- NPL: (group enriched, 440.3 nTPM)
- NPR3: (lineage enriched, 3.1 nTPM)
- NR5A2: (lineage enriched, 2.3 nTPM)
- NR6A1 (nuclear receptor subfamily 6 group A member 1): (lineage enriched, 4.8 nTPM)
- NRBF2: (lineage enriched, 690.1 nTPM)
- NRGN: (group enriched, 2.5 nTPM)
- NRIP2: (lineage enriched, 3.7 nTPM)
- NRIP3: (lineage enriched, 13.2 nTPM)
- NRN1: (group enriched, 2.3 nTPM)
- NRROS: (group enriched, 4.2 nTPM)
- NRXN1: (lineage enriched, 1.5 nTPM)
- NSMF: (group enriched, 3.6 nTPM)
- NSUN7: (lineage enriched, 2.7 nTPM)
- NTNG2 (netrin G2): (lineage enriched, 1.1 nTPM)
- NTRK1: (lineage enriched, 94.9 nTPM)
- NUDT16: (group enriched, 47.1 nTPM)
- NUDT17: (group enriched, 17.5 nTPM)
- NUP214: (group enriched, 1254.6 nTPM)
- NUPR1: (lineage enriched, 15.2 nTPM)
- NUPR2: (group enriched, 2.0 nTPM)
- NUSAP1: (group enriched, 10.5 nTPM)
- OBSL1: (group enriched, 4.4 nTPM)
- OCLN: (lineage enriched, 2.6 nTPM)
- ODAPH: (lineage enriched, 10.7 nTPM)
- OGFR: (lineage enriched, 12.5 nTPM)
- OGFRL1: (lineage enriched, 11.1 nTPM)
- OLAH: (lineage enriched, 2.6 nTPM)
- OLFM2: (group enriched, 49.8 nTPM)
- OLIG1: (lineage enriched, 37.6 nTPM)
- OLIG2: (lineage enriched, 19.0 nTPM)
- OOSP3: (lineage enriched, 5.4 nTPM)
- OOSP4A: (lineage enriched, 7.5 nTPM)
- OPLAH: (group enriched, 1.1 nTPM)
- OPRL1 (opioid related nociceptin receptor 1): (group enriched, 5.8 nTPM)
- OR11G2: (lineage enriched, 2.2 nTPM)
- OR14L1: (lineage enriched, 5.3 nTPM)
- OR2A4 (olfactory receptor family 2 subfamily A member 4): (lineage enriched, 11.9 nTPM)
- OR2A7: (lineage enriched, 12.2 nTPM)
- OR2C3: (lineage enriched, 1.9 nTPM)
- OR2I1: (lineage enriched, 1.3 nTPM)
- OR52K2: (lineage enhanced, 3.3 nTPM)
- OR52N2: (lineage enriched, 4.0 nTPM)
- OR6K3: (lineage enriched, 8.2 nTPM)
- OR6K6: (lineage enriched, 3.7 nTPM)
- OR6N1: (lineage enriched, 5.1 nTPM)
- OR7C1 (olfactory receptor family 7 subfamily C member 1): (lineage enriched, 3.2 nTPM)
- OR7D4: (lineage enriched, 1.3 nTPM)
- ORAI2: (group enriched, 27.7 nTPM)
- ORM1: (lineage enriched, 201.8 nTPM)
- ORM2: (lineage enriched, 13.2 nTPM)
- OSBPL1A: (lineage enriched, 93.6 nTPM)
- OSBPL2: (lineage enriched, 94.9 nTPM)
- OSCAR: (group enriched, 38.8 nTPM)
- OSGIN1: (group enriched, 4.2 nTPM)
- OSGIN2: (lineage enriched, 21.8 nTPM)
- OSM: (lineage enriched, 65.5 nTPM)
- OTUD6A (OTU deubiquitinase 6A): (lineage enriched, 1.1 nTPM)
- OTX1: (lineage enriched, 9.4 nTPM)
- OXER1: (lineage enriched, 158.2 nTPM)
- P2RX1: (group enriched, 23.6 nTPM)
- P2RY1: (group enriched, 6.0 nTPM)
- P2RY13: (group enriched, 583.2 nTPM)
- P2RY14: (group enriched, 230.9 nTPM)
- P2RY2: (group enriched, 57.7 nTPM)
- PADI2 (peptidyl arginine deiminase 2): (lineage enriched, 100.9 nTPM)
- PADI4 (peptidyl arginine deiminase 4): (group enriched, 183.5 nTPM)
- PAEP: (lineage enriched, 3.1 nTPM)
- PAK1: (group enriched, 433.6 nTPM)
- PANX2: (lineage enhanced, 2.0 nTPM)
- PAPLN: (group enriched, 2.5 nTPM)
- PAPSS1: (lineage enriched, 360.6 nTPM)
- PARD3: (lineage enriched, 9.6 nTPM)
- PBXIP1 (PBX homeobox interacting protein 1): (group enriched, 184.2 nTPM)
- PCBP4: (group enriched, 7.0 nTPM)
- PCDH9: (group enriched, 4.5 nTPM)
- PCDHB13: (lineage enriched, 2.9 nTPM)
- PDE3B: (group enriched, 3.9 nTPM)
- PDE4B: (group enriched, 89.5 nTPM)
- PDE4D: (lineage enriched, 58.2 nTPM)
- PDE6G: (group enriched, 127.6 nTPM)
- PDGFD: (group enriched, 9.5 nTPM)
- PDK1: (group enriched, 25.2 nTPM)
- PDK4: (group enriched, 38.2 nTPM)
- PDLIM1: (group enriched, 190.2 nTPM)
- PDLIM5: (lineage enriched, 217.8 nTPM)
- PDLIM7: (lineage enriched, 440.6 nTPM)
- PEAK3: (lineage enriched, 40.4 nTPM)
- PELI1: (group enriched, 77.1 nTPM)
- PERP: (lineage enriched, 40.0 nTPM)
- PF4: (lineage enriched, 2.0 nTPM)
- PF4V1 (platelet factor 4 variant 1): (lineage enriched, 12.5 nTPM)
- PFKFB2 (6-phosphofructo-2-kinase/fructose-2,6-biphosphatase 2): (group enriched, 20.8 nTPM)
- PFKFB4: (group enriched, 40.6 nTPM)
- PGBD4: (lineage enriched, 3.8 nTPM)
- PGCKA1: (lineage enriched, 8.4 nTPM)
- PGD: (group enriched, 1077.6 nTPM)
- PGLYRP1: (lineage enriched, 497.3 nTPM)
- PGLYRP2: (group enriched, 3.4 nTPM)
- PGLYRP3: (lineage enriched, 8.4 nTPM)
- PGM5: (lineage enriched, 4.8 nTPM)
- PGPEP1: (lineage enriched, 28.2 nTPM)
- PHACTR1: (group enriched, 16.1 nTPM)
- PHC2: (lineage enriched, 93.7 nTPM)
- PHF12: (lineage enriched, 40.4 nTPM)
- PHF24: (lineage enriched, 2.0 nTPM)
- PHLPP1: (group enriched, 4.0 nTPM)
- PHOSPHO1: (lineage enriched, 428.7 nTPM)
- PI3: (lineage enriched, 1774.5 nTPM)
- PIERCE2 (piercer of microtubule wall 2): (lineage enriched, 4.7 nTPM)
- PIGX: (lineage enriched, 87.8 nTPM)
- PIK3R3 (phosphoinositide-3-kinase regulatory subunit 3): (group enriched, 5.8 nTPM)
- PIK3R6: (lineage enriched, 75.9 nTPM)
- PILRA: (group enriched, 1664.4 nTPM)
- PILRB: (group enriched, 251.7 nTPM)
- PIM1: (lineage enriched, 322.5 nTPM)
- PIP4P2: (lineage enriched, 77.2 nTPM)
- PIP5K1B: (lineage enriched, 34.6 nTPM)
- PITPNM3: (lineage enriched, 2.2 nTPM)
- PKN2: (lineage enriched, 80.7 nTPM)
- PLA2G4A: (group enriched, 7.9 nTPM)
- PLAAT5: (lineage enriched, 16.4 nTPM)
- PLAC9: (lineage enriched, 1.0 nTPM)
- PLAU: (group enriched, 2.1 nTPM)
- PLAUR: (group enriched, 1177.3 nTPM)
- PLB1 (phospholipase B1): (group enriched, 8.9 nTPM)
- PLBD1: (group enriched, 445.2 nTPM)
- PLCB4: (group enriched, 1.8 nTPM)
- PLD3: (lineage enriched, 1768.4 nTPM)
- PLEKHA5: (lineage enriched, 10.9 nTPM)
- PLEKHA7: (group enriched, 3.7 nTPM)

Gene class: Elevated expression in granulocytes (blood lineage)
